microRNA set: neuromedin B receptor binding (GO:0031710)
Species: Mus musculus
Database: miEAA, GO Annotations indirect mature

microRNAs (1):
mmu-miR-324-3p
